Set: MP_ENLARGED_SEMINIFEROUS_TUBULES
Species: Mus musculus
Database: MSigDB 2026.2.Mm, Mammalian Phenotype Ontology
Description: increased diameter of the tubules in the testes where spermatogenesis occurs
Exact source: MP:0006308

Members (6):
Ar, Arx, Ehd4, Kdm4d, Nos2, Pramel1
